Organism: Homo sapiens
Source: Harmonizome dataset DGIdb Drug Targets 2026
Set type: drug
Association: protein-drug associations by data aggregation and curation
Measurement: association by data aggregation

Genes (23):
- NTSR1 (neurotensin receptor 1)
- CASP6 (caspase 6)
- TLR9 (toll like receptor 9)
- ALOX15B (arachidonate 15-lipoxygenase type B)
- NR1H4 (nuclear receptor subfamily 1 group H member 4)
- RXRA (retinoid X receptor alpha)
- HTT (huntingtin)
- HSP90AA1 (heat shock protein 90 alpha family class A member 1)
- ALOX15 (arachidonate 15-lipoxygenase)
- MAPK1 (mitogen-activated protein kinase 1)
- PLK1 (polo like kinase 1)
- FEN1 (flap structure-specific endonuclease 1)
- SMAD3 (SMAD family member 3)
- HPGD (15-hydroxyprostaglandin dehydrogenase)
- ATXN2 (ataxin 2)
- ALDH1A1 (aldehyde dehydrogenase 1 family member A1)
- HSD17B10 (hydroxysteroid 17-beta dehydrogenase 10)
- IDH1 (isocitrate dehydrogenase (NADP(+)) 1)
- KDM4A (lysine demethylase 4A)
- TP53 (tumor protein p53)
- GMNN (geminin DNA replication inhibitor)
- VDR (vitamin D receptor)
- AR (androgen receptor)

Gene list: THIMEROSAL
An alkylmercury compound (approximately 49% mercury by weight) used as an antiseptic and antifungal agent. (Chemical Entities of Biological Interest Ontology, CHEBI_9546)
Link: https://dgidb.org/results?searchType=drug&searchTerms=THIMEROSAL
